Gene list: Postnatal Lethality, Complete Penetrance MP:0011085
Species: Mus musculus
Database: Enrichr library MGI Mammalian Phenotype Level 4 2024
Set type: genes associated with a phenotype
Resource: http://www.informatics.jax.org/

Genes (424):
Ache, Acta1, Actc1, Acvr2b, Adam17, Adam22, Adam23, Adarb1, Adcy3, Adcy7, Adcyap1, Adk, Afg3l2, Agpat1, Ahi1, Aldh1a2, Alpl, Angpt2, Ank1, Ank2, Ank3, Ano1, Apaf1, Apc, Hap1,
Aqp11, Aqp2, Arg1, Arhgap35, Arl3, Arnt2, Arx, Ascl2, Asl, Atp1b2, Atp6v0a1, Atp7a, Atp7b, Atp8a2, Avp, Avpr2, Bag3, Barhl2, Baz1b, Bckdhb, Bclaf1, Bdnf, Bicc1, Bmp4, Bmp7,
Bsnd, Btbd7, C1galt1c1, Cacna1a, Cacna1c, Camta1, Card14, Casc3, Casp3, Casr, Cbfb, Ccdc39, Ccdc40, Cd247, Cdkn1c, Celf2, Cep55, Cfc1, Cfl2, Cftr, Chd2, Chd4, Chrng, Clcf1, Cldn7,
Cnga2, Cntn1, Col4a2, Col7a1, Cps1, Crebbp, Crim1, Csf1r, Csnk1d, Cst6, Cyfip2, Cys1, Dab1, Dbt, Dchs1, Dgat2, Cit, Dlx5, Dnaaf4, Dnm1, Dnmt3a, Dnmt3b, Dpp9, Drc1, Drc2,
Drgx, Dscam, Dst, Dvl3, Edn2, Edn3, Ednrb, Efnb2, Egfr, Egr2, Eif2ak3, Eln, Epc1, Epcam, Erbb3, Ercc1, Ercc5, Esrrg, Evc, Eya4, Ezr, F10, F2, F3, Trf, Fah,
Fat1, Fbn1, Fbxo7, Fermt1, Fermt3, Fgfr1, Fgfr2, Fosl2, Foxa1, Foxe1, Foxf2, Foxi3, Foxj1, Foxp2, Foxp3, Fras1, Gabrg2, Gap43, Gars1, Gba1, Gch1, Gga2, Gja1, Gk, Gli2,
Gli3, Glis3, Glra1, Gmnc, Gnas, GNAS-AS1, Gne, Gpc3, Grem1, Gria2, Grin1, Grin2b, Gtf2h5, Hacd2, Hdac4, Hes7, Hey2, Hmx2, Hmx3, Hoxa1, Hs3st1, Hsd3b7, Hydin, Id2, Igf2,
Igf2r, Ighmbp2, Inpp4a, Inppl1, INS, Insr, Irf2bp2, Irf6, Itga9, Itgb8, Itpa, Jag2, Jun, Kat2a, Kcna2, Kcnj10, Keap1, Kif14, Kif1a, Kit, Kitl, Klf7, Klhl40, Kmt2e, Krt1,
Krt14, Krt6a, L1cam, Lama3, Lamb2, Lamb3, Lamc2, Ldb3, Ldha, Lef1, Lgi1, Lhx5, Lhx6, Lin28a, Lmf1, Lmna, Loxl3, Lpcat3, Maf, Mafb, Magi2, Maml1, Map3k12, Gck, Mbd5,
Mecom, Mefv, Mir205, Mllt3, Mmp14, Mmut, Mnt, Mocs2, Mgat2, Mtf2, Myh10, Myh11, Myh6, Myl9, Mymk, Myo5a, Myocd, Myt1, Nags, Neb, Nedd4l, Neurod1, Neurog2, Neurog3, Nexn,
Nf1, Nfasc, Nfkbia, Ngly1, Nkx2-2, Nlrp3, Nova1, Nova2, Nphs1, Nphs2, Nppc, Nr3c1, Nr3c2, Nr5a1, Nsd2, Ntf3, Ntn1, Ntrk2, Ntrk3, Oca2, Otp, Otx2, Pafah1b1, Pax3, Pax4,
Pax6, Pax8, Pcbp2, Pcca, Pcdh10, Pck1, Pdgfc, Pdgfra, Pdx1, Perp, Pex2, Pex5, Phox2a, Pikfyve, Pitpna, Plac1, Plec, Plp1, Polr3gl, Pou3f1, Pou3f2, Ppm1l, Prickle1, Prkab1, Pkd1,
Prkg1, Prox1, Prss8, Ptch1, Ptger4, Pthlh, Ptpn6, Pts, Rbpms, Rcor1, REN, Ret, Rgmb, Rgs10, Rhbdf1, Rigi, Ripk1, RNR2, Robo2, Rora, Rpl38, Rps27l, Runx1, Runx3, Ryr2,
Satb1, Scn1a, Scn1b, Scn2a, Scn8a, Scnn1b, Sdr9c7, Senp1, Sftpa1, Shox2, Sim2, Sirt1, Slc11a2, Slc12a1, Slc12a5, Slc17a5, Slc17a6, Slc18a2, Slc19a1, Slc1a2, Slc23a1, Slc25a12, Slc2a1, Slc2a2, Slc38a3,
Slc43a2, Slc4a1, Slc4a4, Slc6a5, Slco2a1, Smarcc2, Smoc1, Snrpn, Snx27, Socs1, Socs7, Sod2, Xdh, Sox10, Sox6, Sp9, Speg, Spi1, Spin1, Spink1, Sppl3, Spta1, Srsf5, St14, Stim1,
Stk36, Stra6, Stx1b, Sv2a, Syk, Syngap1, Synj1, Syt1, Tab1, Tardbp, Tbc1d24, Tbk1, Tbr1, Tcf12, Tcf4, Tcirg1, Tfap2b, Tgfb1, Tgfb3, Th, Thra, Tk2, Tmem216, Tnni3, Tor1a,
TP53BP2, Traf3, Traf6, Trp53, Twsg1, Unc13a, Utf1, Vac14, Vamp1, Vcp, Vegfa, Vkorc1, Wfdc2, Wnt4, Wwox, Xirp2, Zfp36l2, Zfp423, Zfx, Zic1, Zic2, Zmpste24, Sp2
